Transcription factor: RFX7 (regulatory factor X7)
Species: Homo sapiens
Database: ChEA3 tissue library, retina
Content: genes co-expressed with the factor in samples of this tissue

Co-expressed genes (300):
NCBP3, CARD8, ZNF397, HERC2P9, MYEF2, PARP6, GOLGA6L9, TM2D3, CEP95, RPAIN, MSL1, ARMCX4, CCP110, GABPB1, MBTD1, ZNF334, ICE2, ZKSCAN8, WSB1, TCF12, POGZ, RBM25, UBE2Q2P2, RRN3P1, ZNF83,
ZNF154, BRD7, NPEPPS, ZNF532, ARK2C, LRRC28, ZKSCAN2, NREP, SYNRG, DPY19L3, STARD9, RBBP6, UBXN7, ZC3H13, ARPIN, KMT2E, LUC7L3, ZNF93, HNRNPA3, ZSCAN29, SMAD4, IREB2, SETD5, TUBGCP4, DET1,
ZNF605, HERC2P2, TIAL1, SRSF11, KIAA0753, DNAAF9, RTF1, PIK3C3, LUC7L, SEC61A2, PAXBP1, USP49, SPIN4, JAM2, SRRM4, PCDH19, TP53BP1, TRIM44, SMG1, THOC1, ARIH1, PIAS1, OSGEP, SUPT20H, RAB11FIP1P1,
DDX17, SETBP1, RP11-266L9.6, EIF4G2, BACH2, DMTF1, FAM117B, YPEL1, ZNF558, PNISR, LDLRAD3, ZNF286A, EPC1, RP11-437B10.1, UPF3A, GSE1, PAK1, CNOT6, CHRNB4, LINC02210, ZNF382, RAB2B, RSRC2, YLPM1, GANC,
ZNF738, MYSM1, DYNC1LI2, SCML2P2, SRRM2, ZNF224, RNPC3, ZMAT1, NOL4, ASXL3, ZNF846, ZNF117, MARF1, FNBP4, CBX1, DLL4, PKNOX1, ZNF266, SON, ZNF207, ZNF609, ZIC3, NKD1, RP11-382A20.3, GSK3B,
LRRC37B, SENP7, GOLGA6L4, TIA1, ZNF559-ZNF177, HNRNPA2B1, DCAF5, FAM227A, ZNF599, IFT20, PAPOLA, HNRNPDL, ZNF528, MLLT10, TUBE1, KIAA0408, GDPD1, RUFY2, ZNF23, ERI2, PCNX4, VASH2, CH17-258A22.4, PBX1, RNF38,
SMARCE1, VEZF1, ZNF776, ZNF280D, MTCL2, HNRNPH3, NOVA2, SLC25A36, ZNF431, ZNF551, PLEKHA1, CCDC82, CCDC14, ANKDD1A, NHS, CTDSPL2, ARGLU1, MPPED2, CASC3, NPIPA1, ZNF285, ZCCHC18, SCN3B, SEMA6D, LLNLF-187D8.1,
ZNF711, ZNF781, ANKRD10, RBM26, ZNF708, DCTN5, UBXN2B, PYGO1, DCAF7, PRPF39, ZNF182, SEMA6A, ADAMTS18, NKTR, WDR72, ZNF587, CECR2, PAFAH1B1, DDX5, L3MBTL1, DACH1, TCAF1, SETD6, SREK1, WDR26,
SNX1, RP11-242D8.2, PRPF38B, SPRY3, UBN2, INSM1, TMEM121B, POLR1HASP, ZNF529, TOX3, TTC3, POLI, KANSL1, NEXMIF, GTF2IP1, SEZ6L, RBM5, SH2D7, ZNF785, CBFA2T3, RBPJ, CREB5, WASH5P, CLK1, ARID4A,
SFPQ, ZNF8, TMEM170A, SRSF5, PEAK1, S100PBP, TTC14, ZSCAN2, FNBP1L, ZNF507, ZNF419, MED28, VPS13C, NSD3, NR2C1, SOS1, TARDBP, TMOD2, MRPS31P5, CLK4, CCNI, RCOR3, IQCN, KATNBL1, SSH2,
RPGR, TRIM52, SRSF6, ZC3H11A, DDHD1, DCP1A, ZC3H14, ZFC3H1, WASF1, KLF12, RP11-835E18.4, GPATCH2L, TTLL9, GPATCH8, CRYZL1, PHC1, SMIM17, PPIP5K2, HNRNPD, TRA2A, AHSA2P, CXXC4, RBM6, RP5-981L23.2, KRABD5,
DNMT3B, NXF2B, ZNF286B, FAM76B, SRSF10, HNRNPH1, ADCY10P1, PLCXD1, CHD2, UHRF2, PPM1D, PRP4K, LRCH3, ZNF85, DRAXIN, FBXO11, MPHOSPH8, HELZ, ZNF100, TRAPPC13P1, TRMT13, MARK3, CTTNBP2NL, ZNF234, VN2R10P
